Organism: Drosophila melanogaster
Source: FlyEnrichr library GO Biological Process 2018
Set type: genes annotated to a Gene Ontology biological process

Genes (32):
E(spl)mgamma-HLH, E(spl)mbeta-HLH, N, numb, Hey, hid, morgue, Dark, aop, Nup154, erm, brat, E(spl)m7-HLH, unk, hry, Rcc1, ac, pnt, sals, E(spl)m3-HLH, aurA, Drice, Dronc, cwo, E(spl)m8-HLH,
E(spl)mdelta-HLH, l(1)sc, sc, barc, E(spl)m5-HLH, Sidpn, dpn

Set: regulation of cell development (GO:0060284)
